Organism: Homo sapiens
Source: GenCC gene-disease validity submissions

Genes (1):
- HPS3 (HPS3 biogenesis of lysosomal organelles complex 2 subunit 1): definitive (autosomal recessive, ClinGen) PMID:11455388 PMID:11590544; strong (autosomal recessive, Labcorp Genetics (formerly Invitae)) PMID:11455388 PMID:11590544; definitive (autosomal recessive, G2P) PMID:11455388 PMID:11590544; strong (autosomal recessive, PanelApp Australia) PMID:11455388 PMID:30990103; 1 more

Disease: Hermansky-Pudlak syndrome 3
Identifier: MONDO:0013555
